Organism: Homo sapiens
Source: miEAA, NPInter mature

microRNAs (23):
hsa-miR-3138, hsa-miR-2278, hsa-miR-3182, hsa-miR-18a-3p, hsa-miR-541-3p, hsa-miR-654-3p, hsa-miR-3125, hsa-miR-1207-3p, hsa-miR-346, hsa-miR-612, hsa-miR-155-3p, hsa-miR-1909-3p, hsa-miR-4306, hsa-miR-4270, hsa-miR-4644, hsa-miR-622, hsa-miR-185-3p, hsa-miR-203a-3p, hsa-miR-1237-3p, hsa-miR-569, hsa-miR-324-3p, hsa-miR-370-3p, hsa-miR-363-3p

microRNA set: RNF26
